Organism: Mus musculus
Source: miEAA, miRTarBase mature

microRNAs (6):
mmu-miR-101a-3p, mmu-miR-101b-3p, mmu-miR-199a-3p, mmu-miR-26a-5p, mmu-miR-26b-3p, mmu-miR-26b-5p

microRNA set: COX2
